Spinal cordpectoral
Rattus norvegicus, miEAA, Published expressed tissue mature

microRNAs (282):
rno-miR-30a-5p, rno-miR-3588, rno-miR-148b-3p, rno-let-7a-1-3p, rno-miR-2985, rno-miR-487b-3p, rno-miR-219a-2-3p, rno-miR-221-3p, rno-miR-342-3p, rno-miR-222-3p, rno-miR-652-5p, rno-miR-434-3p, rno-miR-290, rno-miR-582-5p, rno-miR-384-5p, rno-miR-455-5p, rno-miR-101a-3p, rno-miR-24-3p, rno-miR-542-5p, rno-miR-145-5p, rno-miR-152-3p, rno-miR-485-5p, rno-let-7f-5p, rno-let-7c-5p, rno-miR-136-5p,
rno-miR-30c-2-3p, rno-miR-598-3p, rno-miR-382-3p, rno-miR-1249, rno-miR-532-5p, rno-miR-410-3p, rno-miR-181a-5p, rno-miR-455-3p, rno-miR-124-3p, rno-miR-499-5p, rno-miR-28-5p, rno-miR-34a-5p, rno-miR-9a-3p, rno-miR-196c-5p, rno-miR-378a-5p, rno-miR-409a-5p, rno-miR-582-3p, rno-miR-193a-3p, rno-miR-128-3p, rno-miR-342-5p, rno-miR-320-3p, rno-miR-136-3p, rno-miR-874-3p, rno-miR-140-5p, rno-miR-126a-5p,
rno-miR-30e-3p, rno-miR-1949, rno-miR-652-3p, rno-miR-31a-3p, rno-miR-496-3p, rno-miR-195-5p, rno-miR-365-3p, rno-miR-24-2-5p, rno-miR-29b-3p, rno-miR-21-5p, rno-miR-337-3p, rno-miR-500-3p, rno-miR-132-3p, rno-miR-129-2-3p, rno-miR-376a-3p, rno-miR-101b-3p, rno-miR-100-5p, rno-miR-183-5p, rno-miR-505-5p, rno-miR-1-5p, rno-miR-9a-5p, rno-miR-29c-5p, rno-miR-433-3p, rno-miR-433-5p, rno-miR-363-3p,
rno-miR-93-5p, rno-miR-369-3p, rno-miR-143-3p, rno-miR-196b-5p, rno-miR-23b-3p, rno-miR-18a-5p, rno-miR-129-1-3p, rno-miR-186-5p, rno-miR-331-3p, rno-miR-99b-5p, rno-miR-27a-3p, rno-miR-341, rno-miR-19b-3p, rno-let-7d, rno-miR-872-5p, rno-miR-181d-5p, rno-miR-431, rno-let-7a-5p, rno-miR-490-3p, rno-miR-181a-1-3p, rno-miR-142-5p, rno-miR-154-5p, rno-miR-31a-5p, rno-miR-22-3p, rno-miR-185-5p,
rno-miR-181b-5p, rno-miR-20a-5p, rno-miR-466b-2-3p, rno-miR-340-3p, rno-miR-92a-3p, rno-let-7i, rno-miR-300-3p, rno-miR-325-5p, rno-miR-194-5p, rno-miR-137-3p, rno-miR-30c-5p, rno-miR-99a-5p, rno-let-7e, rno-miR-346, rno-miR-543-3p, rno-let-7b-3p, rno-miR-190a-5p, rno-miR-3085, rno-miR-15b-5p, rno-miR-99a-3p, rno-miR-490-5p, rno-miR-126a-3p, rno-miR-322-3p, rno-miR-466b-3p, rno-miR-133b-3p,
rno-let-7b, rno-miR-451-5p, rno-miR-127-5p, rno-miR-7a-5p, rno-miR-1224, rno-miR-3564, rno-miR-125b-5p, rno-miR-409a-3p, rno-miR-127-3p, rno-miR-350, rno-miR-218a-5p, rno-miR-873-5p, rno-miR-3549, rno-miR-135a-5p, rno-let-7d-3p, rno-miR-337-5p, rno-miR-542-3p, rno-miR-383-5p, rno-miR-153-3p, rno-miR-322-5p, rno-miR-758-3p, rno-miR-204-5p, rno-miR-142-3p, rno-miR-497-5p, rno-miR-425-5p,
rno-miR-423-5p, rno-miR-129-5p, rno-miR-33-5p, rno-miR-139-3p, rno-miR-376b-5p, rno-miR-130a-3p, rno-miR-151-5p, rno-miR-133a-3p, rno-miR-326-3p, rno-miR-10b-5p, rno-miR-345-5p, rno-miR-154-3p, rno-miR-770-3p, rno-miR-301a-3p, rno-miR-146a-5p, rno-miR-10b-3p, rno-miR-674-3p, rno-miR-376a-5p, rno-miR-30e-5p, rno-miR-362-3p, rno-miR-139-5p, rno-miR-29a-3p, rno-miR-466b-5p, rno-miR-211-5p, rno-miR-702-3p,
rno-miR-34a-3p, rno-miR-30d-5p, rno-miR-3584-5p, rno-miR-539-5p, rno-miR-299a-5p, rno-miR-188-5p, rno-miR-324-5p, rno-miR-483-3p, rno-miR-7b, rno-miR-30b-3p, rno-miR-551b-3p, rno-miR-182, rno-miR-20b-5p, rno-miR-450a-5p, rno-miR-3573-3p, rno-miR-192-5p, rno-miR-26a-5p, rno-miR-328a-5p, rno-miR-494-3p, rno-miR-138-5p, rno-miR-98-5p, rno-miR-211-3p, rno-miR-381-3p, rno-miR-29c-3p, rno-miR-92b-3p,
rno-miR-34c-5p, rno-miR-369-5p, rno-miR-338-5p, rno-miR-382-5p, rno-miR-103-3p, rno-miR-206-3p, rno-miR-199a-3p, rno-miR-411-5p, rno-miR-10a-5p, rno-miR-191a-3p, rno-miR-376b-3p, rno-miR-344a-3p, rno-miR-330-3p, rno-miR-107-3p, rno-miR-380-3p, rno-miR-421-3p, rno-miR-30b-5p, rno-miR-379-3p, rno-miR-1-3p, rno-miR-361-5p, rno-miR-7a-1-3p, rno-miR-27b-3p, rno-miR-3559-5p, rno-miR-219a-5p, rno-miR-19a-3p,
rno-miR-138-2-3p, rno-miR-664-3p, rno-miR-340-5p, rno-miR-298-5p, rno-miR-532-3p, rno-miR-25-3p, rno-miR-210-3p, rno-miR-378a-3p, rno-miR-125a-3p, rno-miR-34b-5p, rno-miR-296-5p, rno-miR-411-3p, rno-miR-335, rno-miR-325-3p, rno-miR-328a-3p, rno-miR-488-3p, rno-miR-483-5p, rno-miR-23a-3p, rno-miR-379-5p, rno-miR-199a-5p, rno-miR-146b-5p, rno-miR-323-3p, rno-miR-223-3p, rno-miR-1188-3p, rno-miR-135b-5p,
rno-miR-300-5p, rno-miR-125a-5p, rno-miR-505-3p, rno-miR-541-5p, rno-miR-26b-5p, rno-miR-672-5p, rno-miR-376c-3p, rno-miR-484, rno-miR-370-3p, rno-miR-96-5p, rno-miR-150-5p, rno-miR-434-5p, rno-miR-667-3p, rno-miR-106b-5p, rno-miR-329-3p, rno-miR-17-5p, rno-miR-214-3p, rno-miR-212-3p, rno-miR-324-3p, rno-miR-30a-3p, rno-miR-374-5p, rno-miR-22-5p, rno-miR-16-5p, rno-miR-196a-5p, rno-miR-352,
rno-miR-140-3p, rno-miR-338-3p, rno-miR-181c-5p, rno-miR-384-3p, rno-miR-202-3p, rno-miR-495, rno-miR-150-3p
